# hypoxia response variant

Organism: Caenorhabditis elegans
Source: WormBase phenotype annotations

Animals exhibit variations in response to hypoxia, low oxygen conditions, compared to controls.

Genes whose perturbation gives this phenotype (12):
- atf-6 (Transcription factor atf-6 homolog): (allele) WBPaper00037064
- clpp-1 (ATP-dependent Clp protease proteolytic subunit 1, mitochondrial): (RNAi) WBPaper00049307
- dve-1 (Homeobox protein dve-1): (RNAi) WBPaper00048404; (RNAi) WBPaper00049307
- gcn-2 (Eukaryotic translation initiation factor 2-alpha kinase gcn-2): (allele) WBPaper00037064
- haf-1 (HAlF transporter (PGP related)): (allele) WBPaper00049307
- ire-1 (Serine/threonine-protein kinase;non-specific serine/threonine protein kinase): (allele) WBPaper00037064
- mdt-22 (Mediator of RNA polymerase II transcription subunit 22): (RNAi) WBPaper00049307
- xbp-1 (X-box-binding protein 1): (allele) WBPaper00037064
- ZK970.t1 (tRNA-Pro): (RNAi) WBPaper00049307
- ZK970.t2 (tRNA-Pro): (RNAi) WBPaper00049307
- ZK970.t3 (tRNA-Pro): (RNAi) WBPaper00049307
- ZK970.t4 (tRNA-Pro): (RNAi) WBPaper00049307

Further genes annotated to more specific terms (55):
aak-2, aars-1, aha-1, atfs-1, C02C6.16, cep-1, cox-5B, cpl-1, daf-2, ddx-52, dyn-1, ears-2, epg-6, F26E4.14, fars-1, fars-3, gars-1, gskl-2, hars-1, hif-1, hlh-8, hpk-1, hsp-3, hsp-4, iars-1,
iars-2, kars-1, lars-1, letm-1, lgg-2, lpd-9, mars-1, mir-1833, nars-1, nduf-6, nhr-49, nhr-67, npp-5, pars-1, pars-2, prx-10, qars-1, rars-1, rars-2, rtcb-1, san-1, sbp-1, spe-8, T27F6.6, tars-1,
tra-3, vars-1, wars-1, xpo-3, yars-2

Identifier: WBPhenotype:0002423
Parent terms: is a organism stress response variant; is a oxygen response variant
Child terms with annotated genes: hypoxia hypersensitive (20); hypoxia resistant (38); hypoxia response attenuated (1)
